# Charcot-Marie-Tooth disease recessive intermediate A

Organism: Xenopus tropicalis
Source: Alliance of Genome Resources disease annotations
Evidence codes: IEA electronic annotation

A Charcot-Marie-Tooth disease intermediate type that has material basis in homozygous mutation in the GDAP1 gene on chromosome 8q21.

Associated genes (1):
- gdap1 (ganglioside induced differentiation associated protein 1): implicated via orthology, IEA based on GDAP1 (Hsa)

Identifier: DOID:0110201
Synonyms: autosomal recessive intermediate Charcot-Marie-Tooth disease type A; Charcot-Marie-Tooth neuropathy, recessive intermediate A; CMTRIA; RI-CMTA
Parent terms: is a Charcot-Marie-Tooth disease intermediate type; is a autosomal recessive disease
